GO term: mitochondrial electron transport, NADH to ubiquinone
Species: Mus musculus
Database: Gene Ontology annotations
Description: The transfer of electrons from NADH to ubiquinone that occurs during oxidative phosphorylation.
Identifier: GO:0006120
Synonyms: oxidative phosphorylation, NADH to ubiquinone
Parent terms: is a aerobic electron transport chain; part of mitochondrial ATP synthesis coupled electron transport
Aspect: biological process
Evidence codes: IBA biological aspect of ancestor; IDA direct assay; IEA electronic annotation; IMP mutant phenotype; ISO sequence orthology; ISS sequence or structural similarity

Genes annotated directly (16):
- mt-Nd6 (NADH dehydrogenase 6, mitochondrial): involved in, IMP PMID:9707444; IEA; ISO
- Dld (dihydrolipoamide dehydrogenase): acts upstream of or within, IMP PMID:15009635
- Bdnf (brain derived neurotrophic factor): involved in, ISO
- Ndufv1 (NADH:ubiquinone oxidoreductase core subunit V1): involved in, IDA PMID:29915388; IBA; IEA; ISO
- Ndufs2 (NADH:ubiquinone oxidoreductase core subunit S2): involved in, ISS; IBA; ISO; IEA
- Ndufb2 (NADH:ubiquinone oxidoreductase subunit B2): involved in, IBA
- mt-Nd2 (NADH dehydrogenase 2, mitochondrial): involved in, IEA; ISS; IBA; ISO
- Ndufa7 (NADH:ubiquinone oxidoreductase subunit A7): involved in, IBA
- Coq9 (coenzyme Q9): acts upstream of or within, IMP (occurs in telencephalon) PMID:23255162; IMP (occurs in cerebellum) PMID:23255162
- Ndufb3 (NADH:ubiquinone oxidoreductase subunit B3): involved in, IBA
- Ndufa10 (NADH:ubiquinone oxidoreductase subunit A10): acts upstream of or within, IDA PMID:24652937 | involved in, IEA; IBA
- Ndufs1 (NADH:ubiquinone oxidoreductase core subunit S1): involved in, IBA; IEA; ISO
- Ndufs3 (NADH:ubiquinone oxidoreductase core subunit S3): involved in, IMP PMID:31916679; IMP PMID:33148885; IEA; ISO
- Ndufv2 (NADH:ubiquinone oxidoreductase core subunit V2): involved in, IDA PMID:29915388; IBA; IEA; ISO
- Ndufs8 (NADH:ubiquinone oxidoreductase core subunit S8): involved in, ISS; IBA; IEA; ISO
- Ndufs6 (NADH:ubiquinone oxidoreductase core subunit S6): involved in, IEA; IBA

Genes annotated directly: involved in, ISS; IEA; ISO (5):
mt-Nd5, mt-Nd4, Ndufs7, mt-Nd1, mt-Nd3

Genes annotated directly: involved in, IEA (6):
Ndufc2, Ndufb6, Ndufb9, Ndufa11, Ndufa8, Ndufb8
